GO term: L-arginine biosynthetic process
Species: Bos taurus
Database: Gene Ontology annotations
Description: The chemical reactions and pathways resulting in the formation of arginine, 2-amino-5-(carbamimidamido)pentanoic acid.
Identifier: GO:0006526
Synonyms: arginine anabolism; arginine biosynthesis; arginine formation; arginine synthesis
Parent terms: is a arginine metabolic process; is a glutamate family amino acid biosynthetic process
Aspect: biological process
Evidence codes: IBA biological aspect of ancestor; IEA electronic annotation; ISS sequence or structural similarity

Genes annotated directly (4):
- ASL (argininosuccinate lyase): involved in, IEA; ISS; IBA
- ASS1 (argininosuccinate synthase 1): involved in, IEA; ISS; IBA
- NAGS (N-acetylglutamate synthase): involved in, IEA; IBA
- OTC (ornithine transcarbamylase): involved in, IBA
